# cortical cytoskeleton

Organism: Saccharomyces cerevisiae S288C
Source: Gene Ontology annotations
Aspect: cellular component
Evidence codes: IBA biological aspect of ancestor

The portion of the cytoskeleton that lies just beneath the plasma membrane.

Genes annotated directly (2):
- ARC15 (Arc15p): is active in, IBA
- CAP1 (Cap1p): is active in, IBA

Further genes annotated to more specific terms (77):
ABP1, ACT1, AIM21, AIM3, AIM7, AIP1, APP1, ARC19, ARC35, ARC40, ARK1, ARP2, ARP3, BBC1, BNI1, BNR1, BSP1, BUD3, BUD4, BZZ1, CAP2, CHC1, CMD1, COF1, CRN1,
CYK3, EDE1, END3, ENT4, FKS1, GRR1, GTS1, HOF1, INN1, INP51, INP52, INP53, IQG1, KIP2, LAS17, LDB17, LSB1, LSB3, LSB5, LSP1, MLC1, MLC2, MYO1, MYO3, MYO5,
PAL1, PAL2, PAN1, PIL1, PIN3, PRK1, RGD1, RSP5, RVS161, RVS167, SAC6, SCD5, SCP1, SLA1, SLA2, SPA2, SPH1, SRV2, SWF1, TDA2, TPM1, TPM2, VPS1, VRP1, YPP1,
YSC84, ZIP1

Identifier: GO:0030863
Parent terms: is a cytoskeleton; part of cell cortex
Child terms with annotated genes: cortical actin cytoskeleton (76); cortical microtubule cytoskeleton (1); eisosome filament (2)
